Organism: Homo sapiens
Source: Harmonizome dataset PFOCR Pathway Figure Associations 2024
Set type: pathway
Association: protein-pathway associations extracted from figures in published literature
Measurement: association by literature curation

Genes (42):
CNTN1, SPN, NRXN3, ITGAM, TIGIT, ZAP70, CDH2, CD247, CD3G, EGFR, PIK3CD, ICOS, BATF3, CD28, ALK, LRRC4C, AKT3, NRXN2, CD3D, CD6, EGF, FOS, CD8A, PDCD1, NFATC2,
NCAM2, CD4, BATF2, NFKBIE, CTLA4, CNTNAP2, ICAM1, LCK, CD274, CDH3, CD3E, NRCAM, SELP, ITGB8, CNTN2, LAT, IFNG

Gene list: PMC10571700__F5
Gene expression (CAMs) (Pathway Figure Optical Character Recognition, )
Study: PMC10571700
Link: https://pfocr.wikipathways.org/figures/PMC10571700__F5.html
